T cells, Muscle
Mus musculus, singleCellBase

Subtypes: Angiogenic S1 cells; Central memory S1 cells; Effector S2 cells; Effector memory S2 cells; Tissue resident memory S3 cells
Papers: CD8 + T-cell plasticity regulates vascular regeneration in type-2 diabetes | Temporal Dynamics and Heterogeneity of Cell Populations during Skeletal Muscle Regeneration
Tissue: Muscle

Markers, PMID 32226549 (1):
- Loxl2 (lysyl oxidase-like 2)

Markers, PMID 32226549 (2):
- Ccr7 (C-C motif chemokine receptor 7)
- Sell (selectin, lymphocyte)

Markers, PMID 32226549 (6):
Zeb2 Id2h Cd44 Stat4 Ifngr1 Klrg1

Markers, PMID 32226549 (2):
- Cd28 (CD28 antigen)
- Id2 (inhibitor of DNA binding 2)

Markers, PMID 32226549 (2):
Id3, Cd69

Markers, PMID 32248062 (1):
- Ccr7 (C-C motif chemokine receptor 7)
